Organism: Homo sapiens
Source: miEAA, miRWalk GO mature

microRNAs (7):
- hsa-miR-10a-5p
- hsa-miR-132-3p
- hsa-miR-21-5p
- hsa-miR-335-5p
- hsa-miR-615-3p
- hsa-miR-7-5p
- hsa-miR-98-5p

microRNA set: GO0005892 acetylcholine gated channel complex
